# hip dysplasia, Beukes type

Organism: Homo sapiens
Source: GenCC gene-disease validity submissions

Genes (1):
- UFSP2 (UFM1 specific peptidase 2): limited (autosomal dominant, Labcorp Genetics (formerly Invitae)) PMID:26428751 PMID:28892125; supportive (autosomal dominant, Orphanet); moderate (autosomal dominant, PanelApp Australia) PMID:26428751 PMID:28892125

Identifier: MONDO:0007726
